Organism: Caenorhabditis elegans
Source: WormEnrichr library Anatomic Associations WormBase 2018
Set type: genes associated with an anatomical structure

Genes (12):
dkf-1, pag-3, unc-6, flp-18, dbl-1, bnc-1, mig-13, cho-1, ace-2, unc-17, avr-15, del-1

Set: VA12(WBbt:0004645)
